# septin ring assembly

Organism: Aspergillus nidulans FGSC A4
Source: Gene Ontology annotations
Aspect: biological process
Evidence codes: IBA biological aspect of ancestor; IEA electronic annotation

The aggregation, arrangement and bonding together of septins and associated proteins to form an organized structure resembling a ring at the cell cortex.

Genes annotated directly (3):
- ANIA_06908 (FHA domain protein): involved in, IBA
- aspD (septin CDC10): involved in, IEA
- skpA (SCF ubiquitin ligase subunit skpA): involved in, IEA

Identifier: GO:0000921
Parent terms: is a septin ring organization; is a protein-containing complex assembly; is a membraneless organelle assembly
